PMC9528698-NIHMS1835045-supplement-Supp Table 21 3.Xlsx-Control TTN-Gene TTN
Homo sapiens, Enrichr library Rummagene kinases

Study: PMC9528698
Set type: gene sets mined from supplementary tables of open-access papers
Resource: https://rummagene.com/

Genes (259):
HES1, PCOLCE, FMNL1, AFAP1, FGF12, KLHL25, TWIST2, KIAA1671, EIF4A1, GNAO1, MT-ATP6, THBS2, CHSY1, GALNT2, GTF2IRD1, PTMA, CATSPERB, HTRA3, HAS2, NAMPT, MT-ND3, PLCXD3, CFD, ACKR3, MT-CO1,
RYR2, USP39, SLC2A14, CXCL10, ENG, IFI44L, FGF7, NCOR2, ARAF, BZW2, MYBPC3, RNF122, WARS1, DCLK1, RPL13A, RIGI, BIN1, ACSL4, PLPP3, ID2, ADAMTS4, MIDN, LRP1, ADAMTS17, TPST1,
MTHFD1L, PKNOX2, CCL11, RUNX1, TNFAIP2, AUP1, NABP1, RNASE4, ZBTB7C, RHOT2, COL5A1, RPLP2, GPX3, ADAMTSL2, ICAM1, CYGB, C1QTNF1, NPPC, FAM20A, APLNR, GADD45B, LDLR, CCL2, C3, NR4A1,
DNMT1, CCBE1, CD44, PDE4B, IL6, PLAU, PTGFR, TNFAIP6, STAT3, PDE1C, PAMR1, TMEM176B, PTGIS, PLA2G2A, PCDH7, PLEKHA4, SCARA5, RPL7, MT2A, TNFRSF1A, MEDAG, IFITM2, THBS1, HAS1, FADS2,
DISC1, S100A6, REL, LITAF, MT1X, JUNB, GNA14, NFATC1, SLC26A3, ST3GAL4, CSMD2, UBASH3B, ADA, CHST11, DNAJC27, CCDC200, MTUS2, KSR1, GRID2, GEM, RSPO4, KCNQ1, HMOX1, ADAMTS19, STK40,
BCL3, RASD1, FAM227B, TBX20, IER3, FAT1, NFIL3, VCAN, CXCL1, ISG15, IGFBP4, SLC2A3, CXCL12, VEGFD, EMP3, IRF1, CD200, RARRES1, PLIN2, MYO10, IL1R1, VEGFA, SLC7A5, IL4R, RELB,
BHLHE40, CTSV, NGFR, H3-5, GPRC5A, NAV3, ABCF1, NR4A3, IER2, GCLM, SPACA6, PPL, SLIT3, IGFBP7, ALDH1A3, SLC22A4, NEK6, MTHFR, PLN, CTH, SIRPA, TNNT2, PCBP3, CTSL, SLC39A14,
PGAP1, PALM, CHRDL2, PNRC1, H3-3A, MX2, SPSB1, RPLP0P6, ANKRD33B, FGF10, SEPTIN9, IFITM3, CCN1, DGKG, KCND3, RPLP0, MGST1, FBLN1, TMEM88, TACC2, KLF10, NTRK2, PTGIR, AKAP12, CXCL3,
SH3PXD2A, DGKI, NGDN, MT-ND2, CHST9, CDC42EP4, FRMD3, IGDCC4, MT-CYB, GFPT2, ATP1B3, SOCS3, MRGPRF, LDHA, BANP, KDM6B, TYMP, FTL, LTBR, CXCL2, ZFP36, LSAMP, CTSC, FAM20C, EMID1,
DUSP1, EDNRB, MAT2A, AEBP1, SBNO2, PIM1, SEMA3A, CHL1, ARHGEF3, CYB5D1, MX1, PDE10A, NOVA1, APOD, MT-ND4, B4GALT5, MARCHF3, CCL8, CENPO, PLAT, WT1, IL18R1, LAMA4, MT-CO3, ST3GAL5,
CCL13, STEAP4, BTG1, OSMR, APOL6, MT-CO2, KAZN, C1R, PLAUR
